Organism: Homo sapiens
Source: Enrichr library Rummagene signatures
Set type: gene sets mined from supplementary tables of open-access papers
Resource: https://rummagene.com/

Labelled up (1274):
ALDH1A3, RAB9B, RHEB, STAMBP, MTRF1, C2CD2, COL27A1, ZNF679, HNRNPA1, CHAC1, GBP3, CSRP1, CLASP1, LRRFIP1, RPLP0P6, FN3K, PPP1R12A, TNC, OSBPL6, HAUS6, ZNF48, DGKE, TGFBR2, LIMD2, HPDL,
GPHRA, PSD3, PDK2, APOBEC3B, ST3GAL4, GPR19, BBS12, IFT20, ADSS2, NRROS, LPAR3, CCDC112, PPFIA2, LRIG1, CCDC122, HNRNPA1L2, ACVR1C, WNK1, VIPAS39, S1PR3, RNF180, C1R, NOC4L, PRXL2A, HSPA1L,
TOP3B, DYM, STIL, TOE1, BTN2A2, PGAP4, AGTR1, RGMB, HES1, DYSF, KTI12, MSTO1, RAP1BL, KBTBD8, EPHA5, APBA1, SREBF2, TTC7B, DGKG, LRP6, NUDT10, SCARF2, TBKBP1, RNF220, HOXA5,
TIE1, SAV1, MAGEA6, MSI2, KLF4, IL1A, CAT, MAPT, KLF13, LACC1, CT45A6, PRDM6, GUCD1, HLX, MFSD2A, DCAKD, NDRG4, RBBP5, MAGEA3, SLC35F1, IGFBP1, ZNF512, PPIB, KIRREL3, HNRNPAB,
FZD4, LYPD6, SGK1, EIF3D, HLF, MEIS3P2, MILR1, TTC23, GPRASP2, UBE2T, BRI3BP, ITSN2, PAK3, RORB, TUBA1C, CYB561, PCDHA9, PGPEP1, AGK, PLGRKT, PYHIN1, RBM25, APBB2, PKD1L2, VAMP5,
H3-5, LPCAT3, FHL1, CCDC181, ATP6V0A4, APOL6, DAB2, TRIM9, TMEM59, MCL1, UMAD1, CMTM6, CNTN1, NREP, TMEM127, TTC19, HLA-DQA2, NAAA, LITAF, DLG1, HACD1, CCND3, UBTD1, RPF1, PITRM1,
CYRIA, EBP, PTMA, TRAF4, FAM171A1, SASH1, EGR1, ADAR, SLC9A7, CTXN1, CTPS1, CDR2L, FOXP4, THOP1, FGF13, FOXP1, XPOT, ANKFN1, FLRT3, GOLGA7B, FLNA, PRDX6, AKNA, SLFN13, CDH6,
CT45A2, PIP5KL1, INO80C, CEP170, ZNF90, ATP1B3, PRAF2, ZCCHC12, OLFM2, WARS1, NEFL, CHRDL1, NUP210, TLR2, ORAI3, KCNJ8, NLRP3, STAT5A, CHTOP, ZNF595, GBP2, MAGEA9B, CPQ, JADE2, CT45A5,
CORO2B, YWHAH, CHST11, CASP7, PTPRB, FECH, BAZ2B, RALGPS2, SOCS7, ARNT2, RIMS2, KIAA1549, SMARCD1, CLMN, RAB35, FADS2, CCN4, ANP32E, IFT81, HSBP1, FAT3, CLN5, ZNF726, LNPEP, JUP,
PRCP, RASSF3, MAP3K7CL, TTC3, ILF2, MATCAP2, KRABD5, CDKN1A, HNRNPA0, TMEM200C, C1RL, IGF2R, COL13A1, ST8SIA2, PDE10A, EPB41L4A, CCDC89, FEM1C, LSM11, IRX3, SLCO4A1, RAPGEF5, TUBA1B, HIKESHI, IPO5,
TMEM131, ENPEP, MOAP1, MT2A, FMR1, ADAM15, BEX2, MELK, TRAF3IP2, PTGR1, DECR1, CHST5, RIMKLB, SYNJ1, SOX4, RNF150, F12, MCOLN3, PNRC1, UBE2N, TTC28, SNTB1, CD55, FMNL2, LGMN,
CT45A3, POLH, SYNE1, CLK2, LYPD1, PDE8B, BTN2A3P, PLCB1, NHLH2, PABPC4, DIPK2A, PXK, GPC4, UBAP2L, MEX3A, CCPG1, ERCC6, PTPRN, POMGNT2, FOXO1, GPSM3, ARRB1, SMAD2, RGS9, FOXG1,
GPC6, NKAP, HLA-DQA1, TWSG1, BICD2, KHDRBS3, FBXO32, SP110, AVEN, ARC, XTBD1, FLG2, ACTRT3, GRIN2B, PGRMC1, GNB1, HLA-DRB5, SMAGP, CD46, NFASC, SP140, IRF2, PLCE1, NOVA1, PHACTR1,
TNFRSF10A, ZNF490, HOMER2, BLK, KMT5A, GTF3C5, VPS29, SLC25A3, MGST1, CPSF6, MTX1, ZBTB46, SHFL, PRKCH, CT45A7, TMEM50B, GXYLT2, HLA-DMB, CLMP, RNF39, RUNX3, ADSL, SPECC1L, RASSF8, NETO2,
TANGO6, SYDE2, HSPA14, PTK2, RNF126, ANKZF1, TPPP, EDA, SLC39A11, DDR2, CAMSAP1, GABPA, EXT1, PLXNA2, SIGMAR1, ADPRH, PCDHB9, UCK2, THOC5, ZNF558, ZHX2, IMPDH1, AASS, MDC1, TUFT1,
CALR, OSBPL8, GPI, UBALD2, SMARCA2, NOTCH1, RMDN2, SLC7A11, TRIM62, ETHE1, HLA-DRB4, INSR, CMTM4, JHY, NFIA, TNFRSF11B, ZMYND19, SCRN1, STK39, SYP, MID2, ANKMY2, PALLD, HADH, PML,
TBC1D16, SPTAN1, MRPL9, PCBP1, ZNF117, PDSS2, HOXA1, INPP5F, PISD, RHEBL1, HLA-DRB1, LTBP4, LRCH3, CAPG, METTL1, ANAPC7, VRK1, LGALS8, MAGEA4, RPRD2, MRPL24, SESN3, SLC1A4, CDYL2, SOX9,
HECA, NQO1, FUS, GPHRB, GPR161, CYP1A1, COPS5, ADGRE1, ASPM, PLK1, DUSP16, YBX1, ARMH4, PHGDH, TRIM69, CDK2, ATP6V0A2, MGAT5, NUCKS1, TANC1, FDPS, LMO4, GPRIN1, DOCK11, CPEB1,
FGFBP3, TMEM62, FABP6, FJX1, SLC39A9, FBXO36, PCDHB3, UNG, RIPK2, DACT1, MAGEA8, B3GALNT2, MBNL2, ATP5F1B, S100A10, TRPC3, AKAP8L, CAMK2N1, IFITM2, PIANP, NCAPG, ADAMTS9, RAB15, KRT80, SLC8A1,
ARID3B, PAPPA2, COMMD6, NOM1, PARD6G, TDRD3, SPINDOC, HDGF, SUV39H2, ASNS, SLC2A3, GABRQ, CCDC59, ABRACL, CEBPB, ADORA2B, MPZL1, AGO4, MGLL, CCDC40, TET2, MYO5C, MKX, OSTF1, GBP1,
SPDL1, FRZB, DENND4B, MEF2C, HOXA3, MAGEA9, DDR1, SPRY3, S100A16, IPO9, ZCCHC8, WLS, KIAA1191, NTNG1, ZNF429, SIX1, H3-3A, KLF16, ANXA6, SLC41A1, NMNAT2, PDK3, NDRG3, CDH4, MXI1,
MMP16, HIVEP3, PSAT1, SHROOM1, SEC23IP, AR, PFKFB2, CD274, CT45A1, POC1B, RNF41, MAGEA10, NUP214, TRIM36, PARP1, CUTA, PKIB, UHRF1, APLP1, DNAJC3, ACO1, TNFRSF10D, COL1A1, DAAM2, PHACTR4,
WWTR1, SOBP, FAM89A, NASP, FSTL1, PTCHD4, SSX2IP, PPFIBP1, AGBL5, IGFBP7, USF3, CPNE2, BTBD6, RARB, IGFBP3, SNAP25, IQGAP3, KCNG1, ELOVL6, SOX11, SLC66A3, ZNF473, DDX24, FBN2, IVNS1ABP,
RUSC1, TAFA2, HOXA4, LIN9, ITPR2, EMC3, BBC3, USP3, GLRX2, ERC2, RNF125, SLC44A5, TRPM4, XBP1, GRIN2A, SHMT2, SYT11, CITED4, SFPQ, GOT2, DMXL2, PLPPR4, RABIF, BEX4, HIBADH,
TP53BP2, PFKFB3, SPRY4, MMP24, ZNF722, ZFPM2, MMAB, RHBDF2, COPA, APH1A, FBXL2, ZDHHC15, DBI, HLA-DMA, OTUB2, BAG1, CEACAM21, SRA1, REV3L, USP1, LUZP2, SCLY, RPS6KL1, TMEM268, MANSC1,
NEMP1, SPECC1, SRSF11, USP47, ERP29, STOX2, SAMD5, NEDD9, DLX1, DCHS1, BICD1, PLCG2, CASP2, ADGRL2, GRIK2, PTEN, JPT1, IL17D, METTL13, BIN1, CT45A10, TPD52L2, KIF21A, RAP1B, ANKRD33B,
GATAD2A, USP43, PTPRH, PIP5K1A, QSOX1, KDM2B, POLR3B, MARVELD1, POGZ, ARMCX2, ATP6V1A, SRGAP3, SEMA7A, OAZ2, UBL3, SCNM1, STX2, NR5A2, MEIS2, CLSTN3, RAB38, TRAF5, TMEM67, DLGAP4, CD59,
DDO, NOTCH4, SLC38A2, CKAP4, EYA1, MORN4, ADAMTS12, ACACB, DOCK1, GPT2, KANSL2, NIPAL4, SFMBT2, IL1RAP, ADCY1, RPS6KA2, ARHGAP31, ARHGAP22, LCA5, TIMMDC1, LONP1, SPNS2, PA2G4, USP36, BEND5,
GFUS, ADGRL3, ALS2CL, SGPL1, NUF2, CAND2, SESN1, PIEZO2, FOXK2, FOXJ2, ELAVL1, SIPA1L2, TPCN1, YTHDF2, AXL, ZNF506, TOB1, TCHP, RGS16, VAX1, ADIPOR1, LARP4B, PPARA, ARHGAP26, SLFN11,
FAM120B, HOPX, LHX9, CKS1B, ESS2, RNF207, CHST6, POGK, PRKACB, EFEMP1, TTC12, B4GALT3, FCHSD1, HAX1, CYBRD1, DTL, KLHL23, ARPC5, SNRPB, BLVRB, PTCHD1, KLHL13, BEX1, GYPC, GABARAPL2,
SRD5A1, GPR85, GPER1, SEMA3D, TNFRSF10C, TMEM201, SNRPD3, AKR1B1, BSN, TRPV4, ETV3, FAM168A, GTPBP1, ZNF503, CAPN5, SIMC1, MAN1A2, TRIP13, PEAK1, SLC30A4, LIPA, BMAL1, STK33, GALC, YTHDF1,
DEPTOR, NPR2, YBEY, RBPMS2, MFSD6, UROD, YWHAG, LCMT2, PROSER2, PPFIA3, DAP3, ATP11A, DISP1, HBEGF, FDFT1, ERC1, APP, SMIM10L1, TENT4A, HLA-DRB3, MINDY2, SYT1, IFIT2, GNL1, MAP3K3,
MYO1E, SLC43A3, FCRLA, RFC5, TFAP2A, SP140L, SLCO5A1, ZCCHC18, RYR2, RNF152, ARL10, ASAP3, TOX2, UCHL1, PCYT1B, SLC6A9, ZNF219, CA12, SLC43A1, RPLP0, ARF1, KLF6, MAML2, AGTPBP1, NUP107,
ZYX, MSL1, MAPK14, HEG1, FKBP5, ALPK3, LYRM1, FYB1, ARHGAP30, ZNF716, UACA, MYO1D, LRRC28, EP400, FBRSL1, ZWINT, TMSB10, CLSTN2, CTSL, CHML, MINAR1, ARHGEF2, ZNF367, CA11, RNPEP,
TMEM145, GLUL, TRIM11, GOLM1, EHHADH, STXBP6, SYNGR1, PDSS1, DYRK2, PAX9, SEPHS1, ERRFI1, CYFIP2, PLTP, RANBP1, GPR156, MID1IP1, MAFF, NXPH4, PCDHAC2, ODC1, ZNF557, SLC25A29, FUT2BP, HSD17B4,
HNRNPU, FAM8A1, HIPK3, NFE2L3, SLC6A6, UBASH3B, DHCR24, NKX6-1, EXOSC9, RAN, ZNF718, DAZAP1, RTL9, EZR, COL8A1, NVL, SOX5, ARL8A, BBS2, NCALD, RCN1, TNFRSF10B, EIF4ENIF1, PTPRJ, SV2A,
ZNF708, STRIP2, S100Z, TMEM165, MTFR1L, TOB2, MAP2K5, TERT, JPH1, LPAR6, FERMT2, HOXB7, SMAD3, CHODL, NT5E, ARRDC4, PPDPF, GJA3, ZNF706, CGNL1, S1PR2, CTSS, SPR, TMPPE, ETV6,
ALDH1L2, ACLY, ZNF735, SERBP1, NFATC2, ZDHHC6, ATP1A3, GLT8D1, CCDC88C, FBLIM1, ZFP90, GAS1, CTSV, MYO1B, DNAJC14, CEP41, GTF2I, SIAH2, LRATD2, RIMKLA, ITGB5, SLC2A14, MMD, YEATS2, EGR2,
C1QTNF1, PAX6, BID, UBE2NL, WNT5A, CD33, APOBEC3G, CMTM7, ADAM17, RAB3IL1, IGFBP4, SLC38A1, SPRY2, FOS, MAGEA11, ANP32B, RAC2, RGS2, KCND1, TMPO, ZHX1, PCBP2, MLLT11, KLHL36, BTN2A1,
KRT14, ZNF732, ADAM19, LIMK2, CDK4, GTF2H3, MEX3D, PLAT, CALD1, CREBZF, AHR, MAPKAPK2, SYTL2, CENPF, TMSB15A, PRSS21, PPP1R15B, IGIP, CCT2, RASAL2, GABARAPL3, ENDOD1, HNRNPA1L3, GALNT6, SCN9A,
ANKRD1, MTHFD2, NTPCR, B3GALNT1, NSD2, YPEL2, ARHGEF26, KYNU, CIT, CT45A9, CHP1, PTK7, MED22, DBNDD1, GABARAPL1, EFNB2, WDR41, IL10RB, GRAMD1A, PCK2, GABRB2, ZNF496, CERS4, NUDT11, TOX3,
DUSP12, TAGLN2, PTPRE, KLF11, ZMYND11, HSPA1B, KIAA0513, SIGLEC6, CSRNP1, UBAC2, ERN1, ZNF880, MYO18A, SYNC, APOBEC3F, MAGEA2B, MEX3B, RACGAP1, PRKAA2, CEMIP2, ST6GAL1, FST, NUDT19, POU3F2, FBXO16,
CCDC167, ID1, CDC45, SLC12A8, MEIS3, FGF12, TCOF1, PYGO2, SMAP2, SCARB1, SKAP2, PCDH1, CNKSR2, SCG2, RCAN1, CERS2, RBM17, HTR7, ZNF728, ADA, PTBP1, PRICKLE2, IFITM3, LSS, ACADSB,
GOLGA5, DHRS3, C1S, ADGRB2, LPIN2, ACTR6, ETFB, CFAP45, SLITRK6, FAR2, CT45A8, ITGB8, MAGEA12, ECPAS, PRPF3, NRG2, MAGEA2, ATP11C, ARMCX5-GPRASP2, SF3B4, PRXL2B, ZNF346, FHL2, KNTC1, UAP1,
CAPN2, RTN1, PCGF1, PAWR, RRAGD, HLA-DRA, MRPS2, PTPN9, TIMELESS, DNAAF5, ZNF462, SSC5D, ANKLE2, IFFO2, TANC2, TUBB4B, ARID2, TNFSF9, SIDT2, LRP8, TTN, CDC20, INAVA, PLEKHO1, NR3C1,
SH3BP2, ATP7A, TPM3, ACTA2, SUSD5, KLF12, ELMOD1, NFX1, FUT2, SOX13, JDP2, HS6ST1, ORC6, PUS7L, EXOC6B, MPPE1, RIPK4, TDRKH, THOC3, TGFA, CEP70, MED15, PCDH19, SPIRE2, PRCC,
G0S2, ASTN1, SET, DRD2, APOBEC3H, KDM1B, NAA25, APOBEC3D, ATF4, LPCAT2, CARF, RETREG1, BCAS3, TSLP, MAPRE3, COL5A2, ECM1, FOXA1, SHC4, ORC1, TMEM229B, TST, DAXX, UCHL5, TNFRSF25,
FAM107B, PAM, PGAM5, ARHGDIB, PCDHB2, MEIS3P1, CDK5R2, EPHB1, CACNG7, DIAPH3, ADARB1, MATN2, MAGOH, ADTRP, MARS2, ZNF486, ACTG1, LARP1, HAPLN3, IRF2BPL, NHERF1, NICN1, ZNF629, PPTC7, NIBAN2,
KIF14, SCN5A, GPRC5A, MAP3K15, S100A11, GALNT18, HPS4, CPVL, ENSA, RAB3IP, EFNB1, HMOX1, PCDHB10, UBAP2, AACS, USF1, LONRF1, FASN, SLC25A20, TOMM34, SNAPIN, LOX, THBS1, HAS3, PTPDC1,
MAGEA1, ACVR1, POPDC3, PLAAT3, KLHL26, KIAA1549L, EMILIN1, ZNF281, PFKP, ADORA1, VPS72, SRGAP1, SETSIP, TMEM63B, ADAMTS14, MNDA, ZNF648, POLR1E, NUP188, TCF3, HSPA1A, ISM1, PDE8A, CBS, YWHAZ,
NRXN3, OAZ1, TRIM13, HFE, HJURP, AMIGO1, ATF3, SEMA3C, TRAPPC9, SLC2A12, MT1X, MYO7B, GPM6B, PIEZO1, ANGPTL2, MCM10, OTULINL, AGPAT2, CENPB, SNTA1, PLA2G4C, CALCA, GULP1, VASH2

Gene list: PMC9013128-NIHMS1795992-supplement-4.xlsx-SKmel147 Up-Dn ATAC-assoc TADs-SYMBOL
Study: PMC9013128
